Negative Regulation of Nitric Oxide Biosynthetic Process (GO:0045019)
Homo sapiens, Enrichr library GO Biological Process 2026

Set type: genes annotated to a Gene Ontology biological process
Resource: http://www.geneontology.org/

Genes (9):
- CAV1 (caveolin 1)
- SIRPA (signal regulatory protein alpha)
- ATP2B4 (ATPase plasma membrane Ca2+ transporting 4)
- ZC3H12A (zinc finger CCCH-type containing 12A)
- ROCK2 (Rho associated coiled-coil containing protein kinase 2)
- GLA (galactosidase alpha)
- KHSRP (KH-type splicing regulatory protein)
- PTGIS (prostaglandin I2 synthase)
- OPRM1 (opioid receptor mu 1)
